Disease: familial retinoblastoma
Species: Homo sapiens
Database: Rat Genome Database disease ontology annotations
Identifier: DOID:4648
Synonyms: familial retinoblastomas; hereditary retinoblastoma; hereditary retinoblastomas
Parent terms: is a retinoblastoma
Evidence codes: IAGP association of genotype and phenotype

Genes annotated directly (1):
- RB1 (RB transcriptional corepressor 1): IAGP from ClinVar PMID:10486322; IAGP from ClinVar PMID:10502774; IAGP from ClinVar PMID:12402348; 8 more
